decreased degradation of DSR-containing RNA
Schizosaccharomyces pombe, PomBase single-locus phenotype annotations

A cellular process phenotype observed in the vegetative growth phase of the life cycle in which the occurrence of an RNA catabolic process that specifically degrades DSR-containing RNA molecules is decreased. A DSR (determinant of selective removal) is a region that is often found near the 3' end of meiosis-specific transcripts, usually contains one or more copies of the motif U(U/C/G)AAAC, and targets RNAs for degradation in vegetatively growing cells.

Identifier: FYPO:0002174
Synonyms: decreased catabolism of DSR-containing RNA; decreased degradation of DSR-containing RNA during vegetative growth; decreased RNA catabolic process, DSR-containing RNA; reduced degradation of DSR-containing RNA
Parent terms: is a decreased RNA catabolic process during vegetative growth

Genes whose perturbation gives this phenotype (4):
- rae1 (nucleoporin Rae1): rae1delta (deletion, reporter gene assay) PMID:23658229
- npp106 (nucleoporin Npp106): npp106delta (deletion, reporter gene assay) PMID:23658229
- red1 (protein Red1): red1delta (deletion, reporter gene assay) PMID:23658229; red1delta (deletion, transcript expression level) PMID:21317872
- red5 (zinc finger CCCH domain-containing protein): red5-2 (amino_acid_mutation, Not assayed or wild type, reporter gene assay) PMID:23658229
